Gene list: PMC8863481-3758697.f1.docx-3-DOWN 1
Species: Homo sapiens
Database: Enrichr library Rummagene signatures
Study: PMC8863481
Set type: gene sets mined from supplementary tables of open-access papers
Resource: https://rummagene.com/

Labelled down (20):
ATG12, CDC123, CDC20, EIF3J, ELL2, ERLIN2, FANCI, HMGCS1, LARP4, LMNB1, MAP4K5, OGDH, RCC1, RPS6KB1, SIKE1, TERF1, TPD52L2, TXNRD1, ZFP91, ZRANB1
